# enterobactin transport

Organism: Escherichia coli K-12
Source: Gene Ontology annotations
Aspect: biological process
Evidence codes: EXP inferred from experiment; IBA biological aspect of ancestor; IEA electronic annotation; IGI genetic interaction; IMP mutant phenotype

The directed movement of the siderochrome enterobactin, a cyclic trimer of 2, 3 dihydroxybenzoylserine into, out of or within a cell, or between cells, by means of some agent such as a transporter or pore.

Genes annotated directly (4):
- acrB (multidrug efflux pump RND permease AcrB): involved in, EXP PMID:25259870
- entS (enterobactin exporter EntS): acts upstream of or within, IMP PMID:16166532 | involved in, IEA
- fepA (ferric enterobactin outer membrane transporter): involved in, IBA
- tolC (outer membrane channel TolC): acts upstream of or within, IGI with fur PMID:16166532

Identifier: GO:0042930
Synonyms: enterochelin transport
Parent terms: is a organic hydroxy compound transport; is a siderophore transport
